Organism: Homo sapiens
Source: miEAA, NPInter mature

microRNAs (26):
- hsa-miR-1264
- hsa-miR-1324
- hsa-miR-15a-3p
- hsa-miR-15b-3p
- hsa-miR-16-1-3p
- hsa-miR-1914-3p
- hsa-miR-1915-3p
- hsa-miR-195-3p
- hsa-miR-298
- hsa-miR-3157-5p
- hsa-miR-3173-3p
- hsa-miR-326
- hsa-miR-330-3p
- hsa-miR-424-3p
- hsa-miR-425-5p
- hsa-miR-4291
- hsa-miR-431-3p
- hsa-miR-497-3p
- hsa-miR-502-3p
- hsa-miR-601
- hsa-miR-661
- hsa-miR-665
- hsa-miR-6838-5p
- hsa-miR-760
- hsa-miR-922
- hsa-miR-924

microRNA set: COPS7B
